Organism: Macaca mulatta
Source: Gene Ontology annotations
Aspect: biological process
Evidence codes: IBA biological aspect of ancestor; IEA electronic annotation

Genes annotated directly (2):
- DYRK1A (dual specificity tyrosine phosphorylation regulated kinase 1A): involved in, IBA; IEA
- HABP4 (hyaluronan binding protein 4): involved in, IBA; IEA

Genes annotated directly: involved in, IEA (10):
- FAM120A (family with sequence similarity 120 member A)
- RBM20 (RNA binding motif protein 20)
- RBM22 (RNA binding motif protein 22)
- ZPR1 (ZPR1 zinc finger)
- SETX (senataxin)
- PIK3R1 (phosphoinositide-3-kinase regulatory subunit 1)
- ERN1 (endoplasmic reticulum to nucleus signaling 1)
- HNRNPLL (heterogeneous nuclear ribonucleoprotein L like)
- SLC38A2 (solute carrier family 38 member 2)
- U2AF2 (U2 small nuclear RNA auxiliary factor 2)

Further genes annotated to more specific terms (9):
NCBP1, PRDX6, THRAP3, NUP98, TRA2B, SNW1, RPS6KB1, CELF3, CELF4

GO term: positive regulation of RNA splicing
Any process that activates or increases the frequency, rate or extent of RNA splicing.
Identifier: GO:0033120
Parent terms: is a positive regulation of gene expression; is a regulation of RNA splicing
Regulates: positively regulates RNA splicing
Child terms with annotated genes: positive regulation of mRNA splicing, via spliceosome (9)
